# floor plate formation

Organism: Homo sapiens
Source: Gene Ontology annotations
Aspect: biological process
Evidence codes: ISS sequence or structural similarity

The formation of a ventral region of glial cells in the neural tube that provides inductive signals for the specification of neuronal cell types. The floor plate is evident at the ventral midline by the neural fold stage.

Genes annotated directly (1):
- GLI2 (GLI family zinc finger 2): involved in, ISS

Identifier: GO:0021508
Parent terms: is a anatomical structure formation involved in morphogenesis; part of ventral midline development; part of floor plate morphogenesis
